hypophosphatemic rickets, autosomal recessive, 1
Homo sapiens, GenCC gene-disease validity submissions

Identifier: MONDO:0009430

Genes (1):
- DMP1 (dentin matrix acidic phosphoprotein 1): moderate (autosomal recessive, Ambry Genetics); strong (autosomal recessive, Labcorp Genetics (formerly Invitae)) PMID:12615915 PMID:16294270; definitive (autosomal recessive, G2P) PMID:17033621 PMID:17033625; strong (autosomal recessive, PanelApp Australia) PMID:17033621 PMID:17033625
